vasomotion
Rattus norvegicus, Gene Ontology annotations

The rhythmical contraction and relaxation of arterioles, observed as slow and fast waves, with frequencies of 1-2 and 10-20 cpm.

Identifier: GO:1990029
Parent terms: is a circulatory system process
Aspect: biological process
Evidence codes: IMP mutant phenotype

Genes annotated directly (1):
- Gja5 (gap junction protein, alpha 5): involved in, IMP PMID:16815985
